GO term: aorta morphogenesis
Species: Rattus norvegicus
Database: Gene Ontology annotations
Description: The process in which the anatomical structures of an aorta are generated and organized. An aorta is an artery that carries blood from the heart to other parts of the body.
Identifier: GO:0035909
Parent terms: is a artery morphogenesis; part of aorta development
Child terms with annotated genes: ascending aorta morphogenesis (4); dorsal aorta morphogenesis (8); aorta smooth muscle tissue morphogenesis (6)
Aspect: biological process
Evidence codes: IEA electronic annotation; ISO sequence orthology

Genes annotated directly (3):
- Foxh1 (forkhead box H1): involved in, IEA; ISO
- Hes1 (hes family bHLH transcription factor 1): involved in, IEA; ISO
- Tbx2 (T-box transcription factor 2): involved in, IEA; ISO

Genes annotated directly: acts upstream of or within, ISO (9):
- Chd7 (chromodomain helicase DNA binding protein 7)
- Eya1 (EYA transcriptional coactivator and phosphatase 1)
- Fgf8 (fibroblast growth factor 8)
- Fkbp10 (FKBP prolyl isomerase 10)
- Kat6a (lysine acetyltransferase 6A)
- Naglu (N-acetyl-alpha-glucosaminidase)
- Nprl3 (NPR3-like, GATOR1 complex subunit)
- Six1 (SIX homeobox 1)
- Tbx1 (T-box transcription factor 1)

Genes annotated directly: involved in, ISO (5):
Jag1 Lrp1 Pdgfrb Tfap2b Tgfbr2

Further genes annotated to more specific terms (16):
Acvrl1 Bmpr1a Col3a1 Dll4 Efemp2 Eng Hey1 Hey2 Mir143 Mir145 Mylk Prox1 Rbpj Sox4 Srf Tgfb2
